Organism: Homo sapiens
Source: TFLink, small- and large-scale evidence (part 4 of 4)

Targets, continued:
SLC27A2, SLC27A3, SLC27A4, SLC27A5, SLC27A6, SLC29A1, SLC29A2, SLC29A3, SLC2A1, SLC2A11, SLC2A13, SLC2A3, SLC2A4, SLC2A4RG, SLC2A8, SLC2A9, SLC30A1, SLC30A5, SLC30A6, SLC30A7, SLC30A9, SLC31A1, SLC31A2, SLC33A1, SLC33A2,
SLC35A1, SLC35A2, SLC35A3, SLC35A4, SLC35A5, SLC35B1, SLC35B2, SLC35B3, SLC35B4, SLC35C1, SLC35D1, SLC35D2, SLC35D4, SLC35E1, SLC35E2A, SLC35E2B, SLC35E3, SLC35E4, SLC35F2, SLC35F5, SLC35F6, SLC35G1, SLC35H1, SLC36A1, SLC36A3,
SLC36A4, SLC37A1, SLC37A2, SLC38A1, SLC38A10, SLC38A12, SLC38A2, SLC38A5, SLC38A6, SLC38A7, SLC38A9, SLC39A1, SLC39A10, SLC39A11, SLC39A13, SLC39A14, SLC39A3, SLC39A6, SLC39A7, SLC39A8, SLC39A9, SLC3A2, SLC41A2, SLC41A3, SLC43A1,
SLC43A2, SLC43A3, SLC44A1, SLC45A4, SLC48A1, SLC49A3, SLC49A4, SLC4A11, SLC4A1AP, SLC4A2, SLC4A7, SLC4A8, SLC50A1, SLC51B, SLC52A2, SLC5A3, SLC5A6, SLC60A1, SLC60A2, SLC61A1, SLC66A1, SLC66A2, SLC66A3, SLC67A1, SLC67A2,
SLC68A1, SLC6A6, SLC71A1, SLC71A2, SLC71A3P, SLC75A1, SLC7A1, SLC7A11, SLC7A2, SLC7A5, SLC7A6, SLC7A6OS, SLC7A7, SLC7A8, SLC8B1, SLC9A1, SLC9A5, SLC9A6, SLC9A8, SLC9B1, SLC9B2, SLC9D1, SLCO4A1, SLCO4C1, SLF1,
SLF2, SLFN11, SLFN12, SLFN13, SLFN5, SLIRP, SLK, SLMAP, SLPI, SLTM, SLU7, SLX4, SLX4IP, SLX9, SMAD1, SMAD2, SMAD3, SMAD4, SMAD5, SMAD6, SMAGP, SMAP1, SMAP2, SMARCA2, SMARCA4,
SMARCA5, SMARCAD1, SMARCAL1, SMARCC1, SMARCC2, SMARCD1, SMARCD2, SMARCD3, SMARCE1, SMC1A, SMC2, SMC3, SMC4, SMC5, SMC6, SMCHD1, SMCO4, SMCR8, SMDT1, SMG1, SMG5, SMG6, SMG7, SMG8, SMG9,
SMIM1, SMIM10, SMIM10L1, SMIM10L2A, SMIM10L2B, SMIM12, SMIM13, SMIM14, SMIM15, SMIM19, SMIM20, SMIM26, SMIM29, SMIM30, SMIM43, SMIM7, SMIM8, SMKR1, SMNDC1, SMOC1, SMOX, SMPD1, SMPD2, SMPD3, SMPD4,
SMS, SMTN, SMTNL2, SMU1, SMUG1, SMURF1, SMURF2, SMYD2, SMYD3, SMYD4, SMYD5, SNAI1, SNAI3, SNAP23, SNAP29, SNAP47, SNAPC1, SNAPC2, SNAPC3, SNAPC4, SNAPC5, SNAPIN, SND1, SNF8, SNIP1,
SNN, SNRK, SNRNP200, SNRNP25, SNRNP27, SNRNP35, SNRNP40, SNRNP48, SNRNP70, SNRPA, SNRPA1, SNRPB, SNRPB2, SNRPC, SNRPD1, SNRPD2, SNRPD3, SNRPE, SNRPF, SNRPG, SNRPN, SNTB1, SNTB2, SNU13, SNUPN,
SNURF, SNW1, SNX1, SNX10, SNX11, SNX12, SNX13, SNX14, SNX15, SNX16, SNX17, SNX18, SNX2, SNX20, SNX21, SNX25, SNX27, SNX29, SNX3, SNX30, SNX32, SNX33, SNX4, SNX5, SNX6,
SNX8, SNX9, SOAT1, SOBP, SOCS1, SOCS2, SOCS3, SOCS4, SOCS5, SOCS6, SOCS7, SOD1, SOD2, SOHLH2, SON, SORBS1, SORBS3, SORD, SORL1, SOS1, SOS2, SOX12, SOX13, SOX21, SOX6,
SOX7, SP1, SP100, SP110, SP140, SP140L, SP2, SP3, SP4, SPA17, SPACA1, SPACA5, SPACA6, SPACA9, SPAG1, SPAG16, SPAG4, SPAG5, SPAG7, SPAG8, SPAG9, SPART, SPAST, SPATA1, SPATA13,
SPATA17, SPATA2, SPATA20, SPATA24, SPATA33, SPATA4, SPATA7, SPATC1L, SPATS2, SPATS2L, SPC24, SPC25, SPCS1, SPCS2, SPCS3, SPDL1, SPDYC, SPECC1, SPECC1L, SPEF1, SPEF2, SPEG, SPEN, SPESP1, SPG11,
SPG21, SPG7, SPHK1, SPHK2, SPI1, SPICE1, SPIDR, SPIN1, SPIN2B, SPIN3, SPIN4, SPINDOC, SPINT2, SPIRE1, SPMIP4, SPMIP6, SPN, SPNS1, SPNS2, SPNS3, SPOCD1, SPON2, SPOP, SPOPL, SPOUT1,
SPP1, SPPL2A, SPPL2B, SPPL3, SPRED1, SPRED2, SPRED3, SPRING, SPRTN, SPRY1, SPRY2, SPRY4, SPRYD3, SPRYD4, SPRYD7, SPSB1, SPSB2, SPSB3, SPTAN1, SPTB, SPTBN1, SPTBN4, SPTBN5, SPTLC1, SPTLC2,
SPTY2D1, SQLE, SQOR, SQSTM1, SRA1, SRBD1, SRC, SRCAP, SRCIN1, SRD5A1, SRD5A3, SREBF1, SREBF2, SREK1, SREK1IP1, SRF, SRFBP1, SRGAP1, SRGAP2, SRGAP2C, SRGAP3, SRGN, SRI, SRM, SRP14,
SRP19, SRP54, SRP68, SRP72, SRP9, SRPK1, SRPK2, SRPRA, SRPRB, SRR, SRRD, SRRM1, SRRM2, SRRM3, SRRM5, SRRT, SRSF1, SRSF10, SRSF11, SRSF2, SRSF3, SRSF4, SRSF5, SRSF6, SRSF7,
SRSF8, SRSF9, SRXN1, SS18, SS18L1, SS18L2, SSB, SSBP1, SSBP2, SSBP3, SSBP4, SSC4D, SSC5D, SSH1, SSH2, SSH3, SSNA1, SSR1, SSR2, SSR3, SSR4, SSRP1, SSTR3, SSTR5, SSU72,
SSX2IP, ST13, ST18, ST20, ST3GAL1, ST3GAL2, ST3GAL3, ST3GAL4, ST3GAL5, ST3GAL6, ST6GAL1, ST6GALNAC6, ST7, ST7L, ST8SIA4, STAC, STAC3, STAG1, STAG2, STAG3, STAM2, STAMBP, STAMBPL1, STAP2, STARD10,
STARD13, STARD3, STARD3NL, STARD4, STARD6, STARD7, STARD8, STARD9, STAT1, STAT2, STAT3, STAT5A, STAT5B, STAT6, STAU1, STAU2, STC2, STEAP1B, STEAP3, STEAP4, STEEP1, STIL, STIM1, STIM2, STIMATE,
STIMATE-MUSTN1, STING1, STIP1, STK10, STK11, STK11IP, STK16, STK17A, STK17B, STK24, STK25, STK26, STK3, STK32C, STK33, STK35, STK36, STK38, STK38L, STK4, STK40, STKLD1, STMN1, STMN3, STMP1,
STN1, STOM, STOML1, STOML2, STOX1, STOX2, STPG1, STPG2, STRA6, STRADA, STRADB, STRAP, STRBP, STRIP1, STRIP2, STRN, STRN3, STRN4, STT3A, STT3B, STUB1, STX10, STX11, STX12, STX16,
STX16-NPEPL1, STX17, STX18, STX1B, STX2, STX3, STX4, STX5, STX6, STX7, STX8, STXBP1, STXBP2, STXBP3, STXBP4, STXBP5, STYK1, STYX, STYXL1, SUB1, SUCLA2, SUCLG1, SUCLG2, SUCNR1, SUCO,
SUDS3, SUFU, SUGCT, SUGP1, SUGP2, SUGT1, SULT1A1, SULT6B1, SUMF1, SUMF2, SUMO1, SUMO2, SUMO3, SUN1, SUN2, SUOX, SUPT16H, SUPT20H, SUPT3H, SUPT4H1, SUPT5H, SUPT6H, SUPT7L, SUPV3L1, SURF1,
SURF2, SURF4, SURF6, SUSD1, SUV39H2, SUZ12, SVBP, SVIP, SVOP, SVOPL, SWAP70, SWI5, SWSAP1, SWT1, SYAP1, SYCE2, SYCE3, SYCP2, SYCP2L, SYDE1, SYDE2, SYF2, SYK, SYMPK, SYN1,
SYN3, SYNCRIP, SYNE1, SYNE2, SYNGAP1, SYNGR1, SYNGR2, SYNGR4, SYNJ1, SYNJ2, SYNPO, SYNPO2, SYNRG, SYP, SYPL1, SYPL2, SYS1, SYS1-DBNDD2, SYT11, SYT12, SYT7, SYTL1, SYTL2, SYTL3, SYVN1,
SZRD1, SZT2, TAB1, TAB2, TAB3, TACC1, TACC2, TACC3, TACO1, TACR2, TADA1, TADA2B, TADA3, TAF1, TAF10, TAF11, TAF12, TAF13, TAF15, TAF1B, TAF1C, TAF1D, TAF2, TAF3, TAF4,
TAF4B, TAF5, TAF5L, TAF6, TAF6L, TAF7, TAF8, TAF9, TAF9B, TAFA2, TAFAZZIN, TAGAP, TAGLN2, TALDO1, TAMALIN, TANC1, TANGO2, TANGO6, TANK, TAOK1, TAOK2, TAOK3, TAP1, TAPBP, TAPBPL,
TAPT1, TARBP1, TARBP2, TARDBP, TARS1, TARS2, TARS3, TAS1R1, TAS2R14, TASL, TASOR, TASOR2, TASP1, TATDN1, TATDN2, TATDN3, TAX1BP1, TAX1BP3, TBC1D1, TBC1D10A, TBC1D10B, TBC1D10C, TBC1D12, TBC1D13, TBC1D14,
TBC1D15, TBC1D16, TBC1D17, TBC1D19, TBC1D2, TBC1D20, TBC1D22A, TBC1D22B, TBC1D23, TBC1D24, TBC1D25, TBC1D2B, TBC1D30, TBC1D31, TBC1D32, TBC1D4, TBC1D5, TBC1D7, TBC1D8, TBC1D9, TBC1D9B, TBCA, TBCB, TBCC, TBCCD1,
TBCD, TBCEL, TBCK, TBK1, TBKBP1, TBL1X, TBL1XR1, TBL2, TBL3, TBP, TBPL1, TBX6, TBXAS1, TCAF1, TCAF2C, TCAIM, TCEA1, TCEA2, TCEAL1, TCEAL4, TCEAL8, TCEAL9, TCEANC, TCEANC2, TCERG1,
TCF12, TCF19, TCF25, TCF3, TCF4, TCF7, TCF7L2, TCFL5, TCHP, TCIM, TCIRG1, TCN1, TCN2, TCOF1, TCP1, TCP11L1, TCP11L2, TCTA, TCTN1, TCTN2, TCTN3, TDG, TDP1, TDP2, TDRD3,
TDRD7, TDRKH, TEAD1, TEAD3, TEAD4, TEC, TECPR1, TECPR2, TECR, TEDC1, TEDC2, TEF, TEFM, TELO2, TENT2, TENT4A, TENT4B, TENT5A, TENT5B, TENT5C, TEP1, TEPSIN, TERF1, TERF2, TERF2IP,
TES, TESC, TESK1, TESK2, TESMIN, TESPA1, TET1, TET2, TET3, TEX10, TEX14, TEX19, TEX2, TEX22, TEX261, TEX264, TEX30, TEX38, TEX55, TEX9, TFAM, TFAP2A, TFAP4, TFB1M, TFB2M,
TFCP2, TFDP1, TFDP2, TFE3, TFEB, TFG, TFIP11, TFPT, TFR2, TFRC, TGDS, TGFA, TGFB1, TGFB2, TGFB3, TGFBR1, TGFBR2, TGFBR3, TGFBR3L, TGFBRAP1, TGIF1, TGIF2, TGIF2-RAB5IF, TGM5, TGOLN2,
TGS1, THADA, THAP1, THAP10, THAP11, THAP12, THAP2, THAP3, THAP4, THAP5, THAP6, THAP7, THAP8, THAP9, THBS1, THBS3, THBS4, THEM4, THEM6, THG1L, THNSL1, THOC1, THOC2, THOC3, THOC5,
THOC7, THOP1, THRA, THRAP3, THRB, THSD7A, THTPA, THUMPD1, THUMPD2, THUMPD3, THYN1, TIA1, TIAL1, TIAM1, TICAM1, TICAM2, TICRR, TIFA, TIGAR, TIGD1, TIGD2, TIGD3, TIGD4, TIGD5, TIGD6,
TIGD7, TIMCC, TIMELESS, TIMM10, TIMM10B, TIMM13, TIMM17A, TIMM17B, TIMM21, TIMM22, TIMM23, TIMM23B, TIMM29, TIMM44, TIMM50, TIMM8A, TIMM8B, TIMM9, TIMMDC1, TIMP1, TIMP2, TINF2, TIPARP, TIPE1, TIPE2,
TIPIN, TIPRL, TIRAP, TJAP1, TJP2, TJP3, TK1, TK2, TKFC, TKT, TLCD1, TLCD3A, TLCD3B, TLCD4, TLCD4-RWDD3, TLCD5, TLE3, TLE4, TLE5, TLE6, TLK1, TLK2, TLL2, TLN1, TLN2,
TLNRD1, TLR1, TLR4, TLR5, TLR6, TM2D1, TM2D2, TM2D3, TM4SF1, TM4SF19, TM7SF2, TM7SF3, TM9SF1, TM9SF2, TM9SF3, TM9SF4, TMA16, TMA7, TMBIM1, TMBIM4, TMBIM6, TMC6, TMC8, TMCC1, TMCC2,
TMCO1, TMCO4, TMCO6, TMED1, TMED10, TMED2, TMED3, TMED4, TMED5, TMED7, TMED8, TMED9, TMEM101, TMEM102, TMEM105, TMEM106A, TMEM106B, TMEM106C, TMEM107, TMEM108, TMEM11, TMEM114, TMEM115, TMEM116, TMEM117,
TMEM120A, TMEM120B, TMEM121, TMEM123, TMEM126A, TMEM126B, TMEM127, TMEM128, TMEM129, TMEM131, TMEM131L, TMEM132A, TMEM134, TMEM135, TMEM138, TMEM140, TMEM141, TMEM143, TMEM144, TMEM147, TMEM14A, TMEM14B, TMEM14C, TMEM150A, TMEM154,
TMEM156, TMEM158, TMEM160, TMEM161A, TMEM161B, TMEM164, TMEM165, TMEM167A, TMEM167B, TMEM168, TMEM169, TMEM17, TMEM170A, TMEM170B, TMEM175, TMEM177, TMEM179B, TMEM18, TMEM182, TMEM183A, TMEM184B, TMEM184C, TMEM185A, TMEM186, TMEM187,
TMEM191B, TMEM191C, TMEM192, TMEM198, TMEM201, TMEM203, TMEM205, TMEM208, TMEM209, TMEM214, TMEM216, TMEM217, TMEM219, TMEM222, TMEM223, TMEM229B, TMEM230, TMEM231, TMEM232, TMEM233, TMEM234, TMEM237, TMEM242, TMEM243, TMEM245,
TMEM248, TMEM250, TMEM253, TMEM254, TMEM255B, TMEM256, TMEM256-PLSCR3, TMEM258, TMEM259, TMEM260, TMEM263, TMEM267, TMEM268, TMEM272, TMEM273, TMEM33, TMEM35B, TMEM38A, TMEM38B, TMEM39A, TMEM39B, TMEM41A, TMEM41B, TMEM42, TMEM43,
TMEM44, TMEM45A, TMEM50A, TMEM50B, TMEM52, TMEM52B, TMEM59, TMEM60, TMEM62, TMEM63A, TMEM63B, TMEM64, TMEM65, TMEM67, TMEM68, TMEM69, TMEM70, TMEM79, TMEM80, TMEM86A, TMEM87A, TMEM87B, TMEM8B, TMEM9, TMEM91,
TMEM92, TMEM94, TMEM97, TMEM9B, TMF1, TMIGD3, TMLHE, TMOD3, TMPO, TMPPE, TMSB10, TMSB15A, TMSB15B, TMSB4X, TMT1A, TMT1B, TMTC1, TMTC2, TMTC3, TMTC4, TMUB1, TMUB2, TMX1, TMX2, TMX3,
TMX4, TNC, TNF, TNFAIP1, TNFAIP2, TNFAIP3, TNFAIP8, TNFRSF10A, TNFRSF10B, TNFRSF10C, TNFRSF10D, TNFRSF11A, TNFRSF12A, TNFRSF14, TNFRSF19, TNFRSF1A, TNFRSF1B, TNFRSF21, TNFRSF4, TNFRSF6B, TNFRSF8, TNFRSF9, TNFSF10, TNFSF13, TNFSF14,
TNFSF9, TNIK, TNIP1, TNIP2, TNK2, TNKS, TNKS2, TNNC2, TNNI2, TNNI3K, TNPO1, TNPO2, TNPO3, TNRC18, TNRC6A, TNRC6B, TNRC6C, TNS1, TNS2, TNS4, TOB1, TOB2, TOE1, TOGARAM1, TOGARAM2,
TOLLIP, TOM1, TOM1L2, TOMM20, TOMM20L, TOMM22, TOMM34, TOMM40, TOMM40L, TOMM5, TOMM6, TOMM7, TOMM70, TONSL, TOP1, TOP1MT, TOP2A, TOP2B, TOP3A, TOP3B, TOP6BL, TOPBP1, TOR1A, TOR1AIP1, TOR1AIP2,
TOR1B, TOR2A, TOR3A, TOR4A, TOX3, TOX4, TP53, TP53BP1, TP53BP2, TP53I11, TP53I13, TP53INP1, TP53INP2, TP53RK, TP53TG5, TPCN1, TPCN2, TPD52, TPD52L1, TPD52L2, TPGS1, TPGS2, TPH2, TPI1, TPK1,
TPM1, TPM2, TPM3, TPM4, TPMT, TPP1, TPP2, TPR, TPRA1, TPRG1, TPRG1L, TPRKB, TPRN, TPST1, TPST2, TPT1, TPX2, TRA2A, TRA2B, TRABD, TRABD2A, TRAC, TRADD, TRAF1, TRAF2,
TRAF3, TRAF3IP2, TRAF3IP3, TRAF4, TRAF5, TRAF6, TRAF7, TRAFD1, TRAIP, TRAJ29, TRAJ30, TRAJ59, TRAJ6, TRAJ61, TRAJ7, TRAK1, TRAK2, TRAM1, TRAM1L1, TRAM2, TRANK1, TRAP1, TRAPPC1, TRAPPC10, TRAPPC11,
TRAPPC12, TRAPPC13, TRAPPC14, TRAPPC2, TRAPPC2B, TRAPPC2L, TRAPPC3, TRAPPC4, TRAPPC5, TRAPPC6A, TRAPPC6B, TRAPPC8, TRAPPC9, TRAV10, TRAV14DV4, TRAV30, TRAV34, TRAV36DV7, TRAV40, TRAV8-3, TRAV8-6, TRBV13, TRBV23-1, TRBV27, TRBV30,
TRBV7-3, TRDMT1, TRDV2, TREM1, TREML2, TRERF1, TREX1, TREX2, TRGJP, TRGJP1, TRGV2, TRIAP1, TRIB1, TRIB2, TRIB3, TRIM11, TRIM13, TRIM14, TRIM15, TRIM2, TRIM21, TRIM22, TRIM23, TRIM24, TRIM25,
TRIM26, TRIM27, TRIM28, TRIM29, TRIM3, TRIM32, TRIM33, TRIM34, TRIM35, TRIM36, TRIM37, TRIM38, TRIM39, TRIM4, TRIM41, TRIM44, TRIM45, TRIM46, TRIM47, TRIM5, TRIM52, TRIM62, TRIM65, TRIM68, TRIM69,
TRIM71, TRIM72, TRIM8, TRIM9, TRIO, TRIOBP, TRIP10, TRIP11, TRIP12, TRIP13, TRIP4, TRIP6, TRIQK, TRIR, TRIT1, TRMO, TRMT1, TRMT10A, TRMT10B, TRMT10C, TRMT11, TRMT112, TRMT13, TRMT1L, TRMT2A,
TRMT2B, TRMT44, TRMT5, TRMT6, TRMT61A, TRMT61B, TRMU, TRNAU1AP, TRNT1, TROAP, TRPC3, TRPC4AP, TRPM2, TRPM4, TRPM7, TRPT1, TRPV2, TRPV3, TRUB1, TRUB2, TSACC, TSC1, TSC2, TSC22D1, TSC22D2,
TSC22D3, TSC22D4, TSEN15, TSEN2, TSEN34, TSEN54, TSFM, TSG101, TSGA10, TSHZ1, TSHZ2, TSHZ3, TSKU, TSLIG1, TSLIG2, TSLIG3A, TSLIG3B, TSLIG3C, TSLP, TSN, TSNARE1, TSNAX, TSNAX-DISC1, TSNAXIP1, TSPAN1,
TSPAN10, TSPAN12, TSPAN14, TSPAN17, TSPAN3, TSPAN32, TSPAN4, TSPAN5, TSPO, TSPOAP1, TSPYL1, TSPYL2, TSPYL4, TSR1, TSR2, TSR3, TSSC4, TSSK3, TSSK6, TST, TSTD1, TSTD2, TSTD3P, TTBK1, TTBK2,
TTC1, TTC13, TTC14, TTC16, TTC17, TTC19, TTC21A, TTC21B, TTC22, TTC23, TTC27, TTC3, TTC31, TTC32, TTC33, TTC38, TTC39A, TTC39B, TTC39C, TTC4, TTC5, TTC7A, TTC8, TTC9C, TTF1,
TTF2, TTI1, TTI2, TTK, TTL, TTLL1, TTLL11, TTLL12, TTLL4, TTLL5, TTLL9, TTPAL, TTYH1, TTYH2, TTYH3, TUBA1A, TUBA1B, TUBA1C, TUBA4A, TUBA4B, TUBA8, TUBB, TUBB2A, TUBB4B, TUBB6,
TUBD1, TUBE1, TUBG1, TUBG2, TUBGCP2, TUBGCP3, TUBGCP4, TUBGCP5, TUBGCP6, TUFM, TUFT1, TULP3, TULP4, TUSC2, TUT1, TUT4, TUT7, TVP23B, TVP23C, TWF1, TWF2, TWIST1, TWIST2, TWSG1, TXLNA,
TXLNB, TXLNG, TXN, TXN2, TXNDC11, TXNDC12, TXNDC15, TXNDC16, TXNDC17, TXNDC5, TXNDC9, TXNIP, TXNL1, TXNL4A, TXNL4B, TXNRD1, TXNRD2, TXNRD3, TYK2, TYMP, TYMS, TYRO3, TYROBP, TYSND1, TYW1,
TYW1B, TYW2, TYW3, TYW5, TZMP1, U2AF1, U2AF1L4, U2AF2, U2SURP, UACA, UAP1, UBA1, UBA2, UBA3, UBA5, UBA52, UBA6, UBA7, UBAC1, UBAC2, UBALD1, UBALD2, UBAP1, UBAP2, UBAP2L,
UBASH3B, UBB, UBC, UBE2A, UBE2B, UBE2C, UBE2D1, UBE2D3, UBE2D4, UBE2E1, UBE2E3, UBE2F, UBE2F-SCLY, UBE2G1, UBE2G2, UBE2H, UBE2I, UBE2J1, UBE2J2, UBE2K, UBE2L3, UBE2L5, UBE2L6, UBE2M, UBE2N,
UBE2O, UBE2Q1, UBE2Q2, UBE2R2, UBE2S, UBE2T, UBE2V1, UBE2V2, UBE2W, UBE2Z, UBE3A, UBE3B, UBE3C, UBE3D, UBE4A, UBE4B, UBFD1, UBIAD1, UBL3, UBL4A, UBL5, UBL7, UBN1, UBN2, UBOX5,
UBP1, UBQLN1, UBQLN2, UBQLN4, UBR1, UBR2, UBR3, UBR4, UBR5, UBR7, UBTD1, UBTD2, UBTF, UBXN1, UBXN10, UBXN11, UBXN2A, UBXN2B, UBXN4, UBXN6, UBXN7, UBXN8, UCHL3, UCHL5, UCK1,
UCK2, UCKL1, UCN2, UCP2, UEVLD, UFC1, UFD1, UFL1, UFSP1, UFSP2, UGCG, UGDH, UGGT1, UGGT2, UGP2, UHMK1, UHRF1, UHRF2, UIMC1, ULBP1, ULBP2, ULK1, ULK3, ULK4, UMAD1,
UMODL1, UMPS, UNC119, UNC119B, UNC13B, UNC13D, UNC45A, UNC50, UNC5B, UNC79, UNC93B1, UNG, UNKL, UPF1, UPF2, UPF3A, UPF3B, UPK3BL1, UPP1, UPP2, UPRT, UQCC1, UQCC2, UQCC3, UQCC4,
UQCC5, UQCC6, UQCR10, UQCR11, UQCRB, UQCRC1, UQCRC2, UQCRH, UQCRQ, URB1, URB2, URGCP, URGCP-MRPS24, URI1, URM1, UROD, UROS, USB1, USE1, USF1, USF2, USF3, USH1G, USHBP1, USO1,
USP1, USP10, USP11, USP12, USP13, USP14, USP15, USP16, USP17L24, USP19, USP2, USP20, USP21, USP22, USP24, USP25, USP27X, USP28, USP3, USP30, USP31, USP32, USP33, USP34, USP35,
USP36, USP37, USP38, USP39, USP4, USP40, USP41P, USP42, USP43, USP45, USP46, USP47, USP48, USP49, USP5, USP51, USP53, USP54, USP6NL, USP7, USP8, USP9X, USPL1, UST, UTP11,
UTP14A, UTP15, UTP18, UTP20, UTP23, UTP25, UTP3, UTP4, UTP6, UTRN, UTS2B, UVRAG, UVSSA, UXS1, VAC14, VAMP1, VAMP2, VAMP3, VAMP4, VAMP7, VAMP8, VAPA, VAPB, VARS1, VARS2,
VASP, VAT1, VAV1, VAV2, VAV3, VBP1, VCAM1, VCF1, VCF2, VCL, VCP, VCPIP1, VCPKMT, VDAC1, VDAC2, VDAC3, VDR, VEGFA, VEGFB, VEZF1, VEZT, VGF, VGLL4, VHL, VILL,
VIM, VIPAS39, VIPR1, VIRMA, VKORC1, VKORC1L1, VLDLR, VMA12, VMA21, VMA22, VMAC, VMP1, VNN1, VOPP1, VPS11, VPS13A, VPS13B, VPS13C, VPS13D, VPS16, VPS18, VPS25, VPS26A, VPS26B, VPS26C,
VPS28, VPS29, VPS33A, VPS33B, VPS35, VPS35L, VPS36, VPS37A, VPS37B, VPS37C, VPS37D, VPS39, VPS41, VPS45, VPS4A, VPS4B, VPS50, VPS51, VPS52, VPS53, VPS54, VPS72, VPS8, VPS9D1, VRK1,
VRK2, VRK3, VRTN, VSIG10, VSIG10L, VSIG2, VSIG4, VSIG8, VSIR, VTA1, VTI1A, VTI1B, VTN, VWA5A, VWA7, VWA8, VWDE, WAC, WAPL, WARS1, WARS2, WAS, WASF1, WASF2, WASF3,
WASHC2A, WASHC2C, WASHC3, WASHC4, WASHC5, WASL, WBP1, WBP11, WBP1L, WBP2, WBP2NL, WBP4, WDCP, WDFY1, WDFY2, WDFY3, WDFY4, WDHD1, WDPCP, WDR1, WDR11, WDR12, WDR13, WDR17, WDR18,
WDR19, WDR20, WDR24, WDR25, WDR26, WDR27, WDR3, WDR31, WDR33, WDR35, WDR36, WDR37, WDR4, WDR41, WDR43, WDR44, WDR45, WDR45B, WDR47, WDR48, WDR5, WDR53, WDR54, WDR55, WDR59,
WDR5B, WDR6, WDR62, WDR7, WDR70, WDR73, WDR74, WDR75, WDR76, WDR77, WDR81, WDR82, WDR83, WDR83OS, WDR87, WDR89, WDR90, WDR91, WDSUB1, WDTC1, WEE1, WFDC1, WFDC10A, WFDC3, WHAMM,
WHR1, WHRN, WIPF1, WIPF2, WIPI1, WIPI2, WIZ, WLS, WNK1, WNK3, WNT10A, WNT10B, WNT2B, WNT5A, WNT5B, WRAP53, WRAP73, WRN, WRNIP1, WSB1, WSB2, WT1, WTAP, WWC2, WWOX,
WWP2, XAB2, XBP1, XIAP, XKR6, XKR7, XKR9, XPA, XPC, XPNPEP1, XPNPEP3, XPO1, XPO4, XPO5, XPO6, XPO7, XPOT, XPR1, XRCC1, XRCC2, XRCC3, XRCC4, XRCC5, XRCC6, XRN1,
XRN2, XRRA1, XTBD1, XXYLT1, XYLB, XYLT1, XYLT2, YAE1, YAF2, YAP1, YARS1, YARS2, YBEY, YBX1, YBX2, YBX3, YDJC, YEATS2, YEATS4, YES1, YIF1A, YIF1B, YIPF1, YIPF2, YIPF3,
YIPF4, YIPF5, YIPF6, YIPF7, YJU2, YJU2B, YKT6, YLPM1, YME1L1, YOD1, YPEL1, YPEL2, YPEL5, YRDC, YTHDC1, YTHDC2, YTHDF1, YTHDF2, YTHDF3, YWHAB, YWHAE, YWHAG, YWHAH, YWHAQ, YWHAZ,
YY1, YY1AP1, ZAR1L, ZBED11, ZBED3, ZBED4, ZBED5, ZBED6, ZBED8, ZBED8L, ZBTB1, ZBTB10, ZBTB11, ZBTB12, ZBTB14, ZBTB17, ZBTB18, ZBTB2, ZBTB20, ZBTB21, ZBTB22, ZBTB24, ZBTB25, ZBTB26, ZBTB3,
ZBTB33, ZBTB34, ZBTB35, ZBTB37, ZBTB39, ZBTB4, ZBTB40, ZBTB41, ZBTB43, ZBTB44, ZBTB45, ZBTB47, ZBTB48, ZBTB49, ZBTB5, ZBTB6, ZBTB7A, ZBTB7C, ZBTB8A, ZBTB9, ZC2HC1C, ZC3H10, ZC3H11A, ZC3H12A, ZC3H12C,
ZC3H12D, ZC3H13, ZC3H14, ZC3H15, ZC3H18, ZC3H3, ZC3H4, ZC3H6, ZC3H7A, ZC3H7B, ZC3HAV1, ZC3HC1, ZCCHC10, ZCCHC12, ZCCHC17, ZCCHC18, ZCCHC2, ZCCHC24, ZCCHC4, ZCCHC7, ZCCHC8, ZCCHC9, ZCRB1, ZCWPW1, ZCWPW2,
ZDBF2, ZDHHC12, ZDHHC13, ZDHHC14, ZDHHC16, ZDHHC17, ZDHHC18, ZDHHC2, ZDHHC20, ZDHHC21, ZDHHC23, ZDHHC24, ZDHHC3, ZDHHC4, ZDHHC5, ZDHHC6, ZDHHC7, ZDHHC9, ZEB1, ZEB2, ZER1, ZFAND1, ZFAND2A, ZFAND2B, ZFAND3,
ZFAND5, ZFAND6, ZFAT, ZFC3H1, ZFHX2, ZFHX3, ZFP1, ZFP14, ZFP36, ZFP36L1, ZFP36L2, ZFP62, ZFP64, ZFP90, ZFP91, ZFP91-CNTF, ZFPL1, ZFPM1, ZFR, ZFTRAF1, ZFX, ZFYVE1, ZFYVE16, ZFYVE19, ZFYVE21,
ZFYVE26, ZFYVE27, ZFYVE28, ZFYVE9, ZG16B, ZGPAT, ZGRF1, ZHX1, ZHX1-C8orf76, ZHX2, ZHX3, ZIC2, ZIK1, ZKSCAN1, ZKSCAN2, ZKSCAN3, ZKSCAN4, ZKSCAN5, ZKSCAN8, ZMAT1, ZMAT2, ZMAT3, ZMAT5, ZMIZ1, ZMIZ2,
ZMPSTE24, ZMYM1, ZMYM2, ZMYM3, ZMYM4, ZMYM5, ZMYM6, ZMYND11, ZMYND12, ZMYND19, ZMYND8, ZNF10, ZNF101, ZNF106, ZNF112, ZNF114, ZNF117, ZNF12, ZNF121, ZNF124, ZNF133, ZNF134, ZNF136, ZNF138, ZNF14,
ZNF140, ZNF141, ZNF142, ZNF143, ZNF146, ZNF148, ZNF16, ZNF165, ZNF169, ZNF17, ZNF174, ZNF175, ZNF177, ZNF18, ZNF180, ZNF181, ZNF182, ZNF184, ZNF185, ZNF189, ZNF19, ZNF195, ZNF197, ZNF2, ZNF200,
ZNF202, ZNF205, ZNF207, ZNF212, ZNF213, ZNF215, ZNF217, ZNF219, ZNF221, ZNF224, ZNF225, ZNF226, ZNF227, ZNF23, ZNF230, ZNF233, ZNF234, ZNF236, ZNF24, ZNF248, ZNF25, ZNF250, ZNF251, ZNF253, ZNF254,
ZNF257, ZNF26, ZNF260, ZNF263, ZNF264, ZNF266, ZNF267, ZNF268, ZNF273, ZNF274, ZNF275, ZNF276, ZNF277, ZNF280B, ZNF280C, ZNF280D, ZNF281, ZNF282, ZNF285, ZNF286A, ZNF292, ZNF296, ZNF3, ZNF30, ZNF300,
ZNF302, ZNF304, ZNF311, ZNF316, ZNF317, ZNF318, ZNF319, ZNF320, ZNF321P, ZNF322, ZNF324, ZNF324B, ZNF326, ZNF329, ZNF331, ZNF333, ZNF335, ZNF337, ZNF33A, ZNF33B, ZNF34, ZNF341, ZNF343, ZNF345, ZNF346,
ZNF35, ZNF350, ZNF354B, ZNF358, ZNF362, ZNF367, ZNF37A, ZNF383, ZNF384, ZNF385A, ZNF391, ZNF394, ZNF395, ZNF396, ZNF397, ZNF398, ZNF404, ZNF407, ZNF408, ZNF41, ZNF410, ZNF414, ZNF416, ZNF417, ZNF419,
ZNF420, ZNF425, ZNF428, ZNF429, ZNF43, ZNF430, ZNF432, ZNF436, ZNF438, ZNF440, ZNF443, ZNF444, ZNF445, ZNF446, ZNF449, ZNF45, ZNF451, ZNF460, ZNF461, ZNF473, ZNF48, ZNF480, ZNF484, ZNF485, ZNF486,
ZNF487, ZNF488, ZNF490, ZNF496, ZNF497, ZNF500, ZNF503, ZNF507, ZNF510, ZNF511, ZNF511-PRAP1, ZNF512, ZNF512B, ZNF513, ZNF514, ZNF516, ZNF517, ZNF518A, ZNF519, ZNF521, ZNF524, ZNF526, ZNF527, ZNF529, ZNF530,
ZNF540, ZNF543, ZNF544, ZNF546, ZNF547, ZNF548, ZNF549, ZNF550, ZNF551, ZNF552, ZNF554, ZNF556, ZNF557, ZNF558, ZNF559, ZNF561, ZNF562, ZNF564, ZNF565, ZNF566, ZNF567, ZNF569, ZNF57, ZNF570, ZNF571,
ZNF573, ZNF574, ZNF575, ZNF576, ZNF577, ZNF579, ZNF580, ZNF581, ZNF582, ZNF583, ZNF584, ZNF585B, ZNF586, ZNF587, ZNF587B, ZNF589, ZNF592, ZNF593, ZNF594, ZNF596, ZNF597, ZNF598, ZNF599, ZNF605, ZNF608,
ZNF609, ZNF613, ZNF614, ZNF615, ZNF616, ZNF619, ZNF621, ZNF622, ZNF623, ZNF627, ZNF628, ZNF639, ZNF641, ZNF644, ZNF646, ZNF649, ZNF652, ZNF653, ZNF654, ZNF655, ZNF658, ZNF66, ZNF664, ZNF667, ZNF668,
ZNF669, ZNF672, ZNF674, ZNF675, ZNF680, ZNF684, ZNF687, ZNF688, ZNF689, ZNF691, ZNF692, ZNF696, ZNF697, ZNF699, ZNF7, ZNF70, ZNF700, ZNF705A, ZNF706, ZNF707, ZNF708, ZNF709, ZNF71, ZNF710, ZNF713,
ZNF714, ZNF721, ZNF736, ZNF74, ZNF740, ZNF746, ZNF747, ZNF749, ZNF75A, ZNF75D, ZNF76, ZNF761, ZNF763, ZNF764, ZNF766, ZNF770, ZNF771, ZNF773, ZNF775, ZNF777, ZNF778, ZNF780A, ZNF780B, ZNF782, ZNF783,
ZNF784, ZNF785, ZNF786, ZNF787, ZNF789, ZNF79, ZNF790, ZNF791, ZNF799, ZNF8, ZNF800, ZNF804A, ZNF805, ZNF81, ZNF814, ZNF816, ZNF821, ZNF823, ZNF827, ZNF83, ZNF830, ZNF837, ZNF839, ZNF84, ZNF841,
ZNF843, ZNF844, ZNF846, ZNF85, ZNF852, ZNF860, ZNF862, ZNF865, ZNF875, ZNF891, ZNF90, ZNF91, ZNF92, ZNF93, ZNFX1, ZNG1A, ZNG1C, ZNG1E, ZNHIT1, ZNHIT2, ZNHIT3, ZNHIT6, ZNRD2, ZNRF1, ZNRF2,
ZNRF3, ZP3, ZPR1, ZRANB2, ZRANB3, ZRSR2, ZSCAN12, ZSCAN16, ZSCAN2, ZSCAN20, ZSCAN21, ZSCAN22, ZSCAN23, ZSCAN25, ZSCAN26, ZSCAN29, ZSCAN30, ZSCAN31, ZSCAN32, ZSCAN5A, ZSCAN9, ZSWIM1, ZSWIM3, ZSWIM4, ZSWIM6,
ZSWIM7, ZSWIM8, ZSWIM9, ZUP1, ZW10, ZWILCH, ZWINT, ZXDC, ZYG11A, ZYG11B, ZYX, ZZEF1, ZZZ3

Transcription factor: INTS13 (integrator complex subunit 13)
